Organism: Homo sapiens
Source: miEAA, GO Annotations indirect mature

microRNAs (26):
- hsa-miR-1273h-5p
- hsa-miR-149-3p
- hsa-miR-30b-3p
- hsa-miR-30c-1-3p
- hsa-miR-30c-2-3p
- hsa-miR-3122
- hsa-miR-3689a-3p
- hsa-miR-3689b-3p
- hsa-miR-3689c
- hsa-miR-3913-5p
- hsa-miR-4316
- hsa-miR-450a-1-3p
- hsa-miR-4710
- hsa-miR-4728-5p
- hsa-miR-5008-5p
- hsa-miR-6089
- hsa-miR-6513-5p
- hsa-miR-6779-5p
- hsa-miR-6780a-5p
- hsa-miR-6785-5p
- hsa-miR-6788-5p
- hsa-miR-6799-5p
- hsa-miR-6804-5p
- hsa-miR-6883-5p
- hsa-miR-7106-5p
- hsa-miR-887-5p

microRNA set: polyprenol biosynthetic process (GO:0016094)
